Gene set: submucous cleft hard palate
Species: Homo sapiens
Database: Harmonizome dataset HPO Gene-Disease Associations
Description: Hard-palate submucous clefts are characterized by bony defects in the midline of the bony palate that are covered by the mucous membrane of the roof of the mouth. It may be possible to detect a submucous cleft hard palate upon palpation as a notch in the bony palate. (Human Phenotype Ontology, HP_0000176)
Link: http://compbio.charite.de/hpoweb/showterm?id=HP:0000176
Set type: phenotype
Association: gene-phenotype associations by mapping disease genes to disease phenotypes
Measurement: association by data aggregation

Genes (8):
PIEZO2, ZEB2, LMNA, ZMPSTE24, BRAF, HYAL1, BCOR, SIX3
